Organism: Rattus norvegicus
Source: Alliance of Genome Resources disease annotations
Evidence codes: IEA electronic annotation; IMP mutant phenotype

Associated genes (9):
- C3 (complement C3): marker via orthology, IEA based on C3 (Hsa)
- Hcn1 (hyperpolarization-activated cyclic nucleotide-gated potassium channel 1): implicated, IMP PMID:22884333
- Sat1 (spermidine/spermine N1-acetyl transferase 1): implicated via orthology, IEA based on SAT1 (Hsa)
- Nr3c1 (nuclear receptor subfamily 3, group C, member 1): implicated via orthology, IEA based on nr3c1 (Dre)
- Bdnf (brain-derived neurotrophic factor): marker via orthology, IEA based on BDNF (Hsa)
- Rara (retinoic acid receptor, alpha): marker via orthology, IEA based on RARA (Hsa)
- Adcy9 (adenylate cyclase 9): implicated via orthology, IEA based on ADCY9 (Hsa)
- Avpr1b (arginine vasopressin receptor 1B): implicated via orthology, IEA based on AVPR1B (Hsa)
- Polg (DNA polymerase gamma, catalytic subunit): implicated via orthology, IEA based on Polg (Mmu)

Further genes annotated to more specific terms (244):
Raph1, Il6r, Cplx3, Cyp2c11, Prl7c1, Impa2, Grin2b, Il6, Dbh, Ddc, Pten, Ptgs2, Jun, Cyp2d4, Nos1ap, Brsk1, Akt1, Hap1, Cadm1, Chrnb3, Pla2g2a, Rbfox3, Gsk3b, Etv5, Tlr7,
Slc6a2, Ndufb7, Chrnb4, Disc1, Gabrb1, Grik3, Panx1, Ndufs7, Gria3, Snca, Clock, Nppc, Galntl6, Bax, Trem1, Per3, Prl7a3, Serpine1, Igsf9b, Cyp2d5, Cplx2, Tnfrsf11b, Pde4b, mt-Nd1, Marcks,
Il10, Fos, Vwf, Neo1, Sncg, Etv1, Syne1, Crhr1, Pde4d, Atp1a3, Tbx2, Abat, Comt, Cyp2d3, Mapk1, Hipk4, Npy2r, Dusp1, Nrg1, Dgka, Gpx1, Gabrd, Kmo, Brd1, Slc35d1,
L1cam, Apoa1, Slc18a1, Hdac5, Stk33, Lhx8, Plp1, Oprk1, Ccl2, Gria1, Prl2a1, Th, Oxtr, Rbfox1, Hspa1l, Adra2a, Htr1b, Lhx9, Uqcrb, Mbl2, Prl7a1l-ps1, Nqo1, Grn, Tph1, S100a10,
Cs, Rgs7, Calm2, Cdc42, Cyp2d1, Pawr, Drd2, Etv4, Ccl12, S100b, Psme1, Chrm2, Prl3b1, Adcy2, Mir382, Reln, Ncam1, Chrna3, Ank3, Cntnap2, Il1b, Prl3d4, Lhx6, Med12, Pde4a,
Il5, Mc1r, Camk2a, Crtc1, Gnb3, Gabra5, Cyp2d2, Prl8a7, Ngf, Cyp2b1, Grik1, Morc1, Pde4c, Prl7a4, Foxp2, Grik2, Becn1, Eif4b, Il1rn, Gata1, Cyp3a23-3a1, Gpm6a, Crp, Galnt10, Gpm6b,
Prl8a5, Tbx3, Ctnnd2, Rbfox2, Cplx1, Gria4, Hipk1, Ptgs1, Ttk, Dcc, Oprm1, Slc35d2, Grin2a, Tph2, Ntrk2, Prl2b1, Cyp1a2, Htr3b, Ngfr, Nefl, Alg9, Calhm2, Igf1, Gria2, Pdpk1,
Prl, Arrb1, Nos1, Ppp1r1b, Fadd, Prep, Hspa1a, Xbp1, Syn1, Mc4r, Htr2a, Gabra3, Fkbp5, Npy1r, RT1-Da, Rap1gap, Brsk2, Prl2c1, Erbb4, Creb1, Slc6a4, Fosb, Xirp2, Gch1, Adipoq,
Igsf9, Hipk3, Rnf103, Htr2c, Lhx2, Htr1a, Crh, Srsf3, Npy, Crhbp, Chat, Sstr5, Gdnf, Ca1, Esr2, Adcy3, Lbp, Bcl2l1, Tent5a, Mfn2, Apoa4, Ren, Adcy7, Gpx3, Bmal1,
Gad1, Atosb, Psme1-ps1, Nts, Pdyn, Cyp2e1, Slc5a7, Cplx4, Cdk5, Drd1, Crhr2, Gata2, Atp5pd, Gad2, Kat6b, Il3, Drd5, Pclo, Cat

Disease: mood disorder
A cognitive disorder that involves a disturbance in mood as the predominant underlying feature.
Identifier: DOID:3324
Synonyms: affective disorder; affective disorders; episodic mood disorder; mood disorders
Parent terms: is a cognitive disorder
Child terms with annotated genes: depressive disorder (201); bipolar disorder (64)
